Organism: Homo sapiens
Source: GeneSigDB
Tissue: Lymphoma
Study organism: Human
Platform: affy_U133Plus2
Source paper: PMID 18006812, TableS41

Genes (73):
RPS17P5, SHOX2, TNS2, CADM3, NFIA, SLC35G6, MINK1, NEURL1B, SRSF6, TTLL4, ACHE, ALDH1A2, MTARC2, IGDCC4, PLCXD3, MERTK, EFHD1, CLK1, COL27A1, ATN1, SERPINA3, KRT82, EN1, EDN1, GLB1L,
SOX8, FGF11, EGFLAM, DES, RAMP3, MEDAG, ATF3, TUBB4A, BMS1P1, FYCO1, FLT4, DAAM2, PDE6G, OLFM1, HSPB6, WASF2, EDNRB, ITIH5, ABC12-49244600F4.3, GATM, NR2F2, MCF2L, CBLN3, COL8A2, C1RL,
RNF125, RP5-1120P11.3, CTR9, PRR12, HYCC1, TP53, SNCAIP, PDP2, EP300, ABCC3, DNM1, ARRDC4, DSP, C18orf54, LIFR, ABLIM2, C2CD2, AGAP5, MT3, FOXF2, TNS1, SNAP91, C1QTNF1

Signature: Lymphoma_Piccaluga07_89genes
Table 4S. Genes differentially expressed in AILT vs. PTCL/U and ALCL
